Organism: Mus musculus
Source: MSigDB 2026.2.Mm, Mammalian Phenotype Ontology

Members (142):
- Acta1 (actin alpha 1, skeletal muscle)
- Adamts10 (ADAM metallopeptidase with thrombospondin type 1 motif 10)
- Adck2 (aarF domain containing kinase 2)
- Afg3l2 (AFG3-like AAA ATPase 2)
- Agtpbp1 (ATP/GTP binding protein 1)
- Als2 (alsin Rho guanine nucleotide exchange factor)
- Apobec2 (apolipoprotein B mRNA editing enzyme, catalytic polypeptide 2)
- App (amyloid beta precursor protein)
- Ar (androgen receptor)
- Arhgap26 (Rho GTPase activating protein 26)
- Ark2n (arkadia (RNF111) N-terminal like PKA signaling regulator 2N)
- Asah1 (N-acylsphingosine amidohydrolase 1)
- Atp7a (ATPase, copper transporting, alpha polypeptide)
- Barx2 (BarH-like homeobox 2)
- Bub1b (BUB1B, mitotic checkpoint serine/threonine kinase)
- Camkmt (calmodulin-lysine N-methyltransferase)
- Capn3 (calpain 3)
- Cav2 (caveolin 2)
- Cav3 (caveolin 3)
- Cebpb (CCAAT/enhancer binding protein beta)
- Cfap276 (cilia and flagella associated protein 276)
- Chchd10 (coiled-coil-helix-coiled-coil-helix domain containing 10)
- Chd4 (chromodomain helicase DNA binding protein 4)
- Chrng (cholinergic receptor, nicotinic, gamma polypeptide)
- Chst14 (carbohydrate sulfotransferase 14)
- Clcc1 (chloride channel CLIC-like 1)
- Col13a1 (collagen, type XIII, alpha 1)
- Col25a1 (collagen, type XXV, alpha 1)
- Col6a1 (collagen, type VI, alpha 1)
- Col6a3 (collagen, type VI, alpha 3)
- Csrp3 (cysteine and glycine-rich protein 3)
- Cth (cystathionine gamma lyase)
- Des (desmin)
- Dmd (dystrophin, muscular dystrophy)
- Dmpk (dystrophia myotonica-protein kinase)
- Dnajb4 (DnaJ heat shock protein family (Hsp40) member B4)
- Dnm2 (dynamin 2)
- Dock1 (dedicator of cytokinesis 1)
- Dst (dystonin)
- Dusp1 (dual specificity phosphatase 1)
- Dysf (dysferlin)
- Ecsit (ECSIT signalling integrator)
- Eif3f (eukaryotic translation initiation factor 3, subunit F)
- Elmo2 (engulfment and cell motility 2)
- Ep300 (E1A binding protein p300)
- Epg5 (ectopic P-granules 5 autophagy tethering factor)
- Fbn2 (fibrillin 2)
- Fhl1 (four and a half LIM domains 1)
- Fkrp (fukutin related protein)
- Flnc (filamin C, gamma)
- Foxn1 (forkhead box N1)
- Fzd4 (frizzled class receptor 4)
- Gas7 (growth arrest specific 7)
- Gmppa (GDP-mannose pyrophosphorylase A)
- Hspd1 (heat shock protein 1 (chaperonin))
- Hspg2 (perlecan (heparan sulfate proteoglycan 2))
- Ighmbp2 (immunoglobulin mu DNA binding protein 2)
- Itga7 (integrin alpha 7)
- Klhl40 (kelch-like 40)
- Lama2 (laminin, alpha 2)
- Lamc1 (laminin, gamma 1)
- Large1 (LARGE xylosyl- and glucuronyltransferase 1)
- Ldb3 (LIM domain binding 3)
- Lep (leptin)
- Lmna (lamin A)
- Lmod3 (leiomodin 3 (fetal))
- Ltn1 (listerin E3 ubiquitin protein ligase 1)
- Magel2 (MAGE family member L2)
- Maml1 (mastermind like transcriptional coactivator 1)
- Matr3 (matrin 3)
- Mbnl2 (muscleblind like splicing factor 2)
- Mbnl3 (muscleblind like splicing factor 3)
- Meox2 (mesenchyme homeobox 2)
- Mmp14 (matrix metallopeptidase 14 (membrane-inserted))
- Mnx1 (motor neuron and pancreas homeobox 1)
- Morc2a (microrchidia 2A)
- Mstn (myostatin)
- Mtm1 (X-linked myotubular myopathy gene 1)
- Myf5 (myogenic factor 5)
- Myh3 (myosin, heavy polypeptide 3, skeletal muscle, embryonic)
- Myh4 (myosin, heavy polypeptide 4, skeletal muscle)
- Myoz1 (myozenin 1)
- Myoz2 (myozenin 2)
- Neb (nebulin)
- Nedd4 (neural precursor cell expressed, developmentally down-regulated 4)
- Npl (N-acetylneuraminate pyruvate lyase)
- Nr1d1 (nuclear receptor subfamily 1, group D, member 1)
- Obscn (obscurin, cytoskeletal calmodulin and titin-interacting RhoGEF)
- Orai1 (ORAI calcium release-activated calcium modulator 1)
- Pabpn1 (poly(A) binding protein, nuclear 1)
- Pacsin3 (protein kinase C and casein kinase substrate in neurons 3)
- Parl (presenilin associated, rhomboid-like)
- Pax7 (paired box 7)
- Pik3r1 (phosphoinositide-3-kinase regulatory subunit 1)
- Pla2g4a (phospholipase A2, group IVA (cytosolic, calcium-dependent))
- Plaa (phospholipase A2, activating protein)
- Plec (plectin)
- Plpp7 (phospholipid phosphatase 7 (inactive))
- Pomgnt1 (protein O-linked mannose beta 1,2-N-acetylglucosaminyltransferase)
- Ppp3ca (protein phosphatase 3, catalytic subunit, alpha isoform)
- Ppp3cb (protein phosphatase 3, catalytic subunit, beta isoform)
- Prkab2 (protein kinase, AMP-activated, beta 2 non-catalytic subunit)
- Pus1 (pseudouridine synthase 1)
- Pygm (muscle glycogen phosphorylase)
- R3hdml (R3H domain containing-like)
- Rer1 (retention in endoplasmic reticulum sorting receptor 1)
- Rps6kb1 (ribosomal protein S6 kinase B1)
- Runx3 (runt related transcription factor 3)
- Ryr1 (ryanodine receptor 1, skeletal muscle)
- Scn4a (sodium channel, voltage-gated, type IV, alpha)
- Scn8a (sodium channel, voltage-gated, type VIII, alpha)
- Scyl1 (SCY1-like 1 (S. cerevisiae))
- Selenon (selenoprotein N)
- Sgcg (sarcoglycan, gamma (dystrophin-associated glycoprotein))
- Ski (ski proto-oncogene)
- Slc18a3 (solute carrier family 18 (vesicular monoamine), member 3)
- Slc6a6 (solute carrier family 6 (neurotransmitter transporter, taurine), member 6)
- Slc6a8 (solute carrier family 6 (neurotransmitter transporter, creatine), member 8)
- Smn1 (survival motor neuron 1)
- Sod2 (superoxide dismutase 2, mitochondrial)
- Stac3 (SH3 and cysteine rich domain 3)
- Stim1 (stromal interaction molecule 1)
- Synm (synemin, intermediate filament protein)
- Sypl2 (synaptophysin like 2)
- Tars3 (threonyl-tRNA synthetase 3)
- Tbc1d7 (TBC1 domain family, member 7)
- Tcap (titin-cap)
- Tmem182 (transmembrane protein 182)
- Tnnt1 (troponin T1, skeletal, slow)
- Trim32 (tripartite motif-containing 32)
- Trim55 (tripartite motif-containing 55)
- Trim63 (tripartite motif-containing 63)
- Trim72 (tripartite motif-containing 72)
- Ttn (titin)
- Ttpa (tocopherol (alpha) transfer protein)
- Usp19 (ubiquitin specific peptidase 19)
- Vapb (vesicle-associated membrane protein, associated protein B and C)
- Vcp (valosin containing protein)
- Vegfa (vascular endothelial growth factor A)
- Wasf1 (WASP family, member 1)
- Xk (X-linked Kx blood group antigen, Kell and VPS13A binding protein)
- Zfp106 (zinc finger protein 106)

Gene list: MP_ABNORMAL_SKELETAL_MUSCLE_FIBER_SIZE
anomaly in the size of the large multinucleated cells that make up the skeletal muscles
Exact source: MP:0009398
